# PMC7723972-Table 2.XLSX-Down In T Up In Mx-Unnamed 0

Organism: Homo sapiens
Source: Enrichr library Rummagene signatures
Set type: gene sets mined from supplementary tables of open-access papers
Resource: https://rummagene.com/

Labelled up (454):
A2M, ABCA3, ABCA7, ABLIM1, ACACB, ACKR2, ACP6, ACTA2, ADAMTS15, ADAMTS3, ADAMTSL3, ADCY2, ADGRG2, ADH1A, ADH1B, ADH1C, AKAP12, AKR1B10, AKR1B15, ALDH1A1, AMIGO1, AMOT, ANK1, ANKRD29, ANXA3,
AP1S3, APBA2, AQP11, AR, ARHGEF25, ARHGEF28, ARHGEF37, ARRDC4, ATF3, ATF7IP2, ATP1B1, BARX1, BCAM, BEAN1, BFSP1, BHMT2, BMP2, BMP4, BRINP1, C1QTNF7, C2, C3, C4A, C4B, C4B_2,
CA11, CACNA2D3, CADM4, CAMK2N1, CAPS2, CASP1, CD200, CD40, CD82, CDH1, CDH6, CDKN1C, CDO1, CEACAM1, CEACAM5, CEACAM6, CEACAM7, CELSR2, CES1, CES1P1, CHDH, CHODL, CHRD, CHRDL1, CLDN1,
CLGN, CLIC5, CLSTN2, CMYA5, CNIH3, COL10A1, COL11A2, COL15A1, COL4A4, COL9A2, CPA4, CPXM2, CTSH, CTXN1, CXCL16, CYP46A1, CYS1, DAPK1, DAPK2, DBNDD1, DDIT4L, DIO2, DMGDH, DMTN, DNAJC6,
DNALI1, DOCK3, DOK6, DTNA, ECHDC3, ECM2, EDA, EDN1, EDNRA, EGFL6, ELOVL2, EMB, EPB41, EPHB2, EPHB6, EPHX1, ERFE, ERRFI1, ETNK2, ETV1, EVI2B, EYA1, EYA2, EYA4, F10,
F2RL1, F2RL2, FAM107A, FAM107B, FAM124A, FANCE, FAXDC2, FBXL2, FBXO27, FBXO32, FBXO41, FHOD3, FIGN, FLT1, FMN1, FOS, FRAS1, FRMD5, FRRS1L, FZD5, GABRB3, GALNT12, GAP43, GAREM1, GBP1,
GBP2, GBP3, GCNT4, GGT5, GKAP1, GNA14, GNAL, GNG2, GPC3, GPRASP1, GPRC5B, GPRC5C, GPX3, GREB1L, GRID1, GRIP2, GSN, GXYLT2, HAAO, HCN1, HEPH, HERC6, HLA-DMA, HSD11B1, HSD17B14,
HSPA2, ID4, IGDCC4, IGF1, IGF2, IGFBP2, IL15, IL16, INMT, IRF6, ISM1, ITGA6, ITGA7, ITGB4, ITGB7, ITPR1, JAM2, JUN, JUP, KALRN, KBTBD11, KCNB1, KCNIP3, KCNQ5, KIAA1755,
KLF15, KLHDC7B, KLHL13, LAMA3, LAMB3, LAYN, LDB2, LEPR, LHX8, LIN7A, LITAF, LMOD1, LRRC73, LRRK2, LSAMP, LTBP1, LTBP4, LXN, LYN, LYNX1, LYNX1-SLURP2, LZTS1, MAB21L1, MAB21L2, MAN1C1,
MANEAL, MAP3K5, MAP6, MARCHF9, MARK1, MAST4, MATCAP2, MGP, MGST1, MSX2, MX1, MX2, MYH11, MYH15, MYLK, MYO15B, MYORG, NBEA, NCF2, NEDD4L, NEIL1, NEK10, NES, NEURL1B, NHSL2,
NLGN3, NME5, NPR3, NR2F1, NRXN2, NTNG2, NTRK2, NUDT13, NUDT14, NXN, OAS1, OAS2, OBSCN, OCLN, OLFML2A, OMD, OSR1, OSR2, P2RX6, PACSIN3, PALM, PALMD, PAPLN, PAX1, PAX9,
PCBP3, PCDHB2, PCDHB5, PCSK5, PDE5A, PDK3, PEAR1, PEG3, PELI2, PENK, PGF, PHKA1, PHKG1, PHOSPHO2, PIANP, PIEZO2, PIK3C2B, PIM2, PLAAT3, PLCB4, PLTP, PLXNC1, PM20D2, PNMA8B, PODN,
POU3F3, PPARGC1A, PPL, PPM1H, PPP1R12B, PRDM6, PRICKLE1, PRKAA2, PRKAR2B, PRKN, PRR5L, PRRT2, PRRX1, PRSS35, PRTG, PSG1, PSG3, PSG4, PSG6, PSG7, PSG8, PSG9, PTGDS, PTGES, PYGM,
RAB11FIP1, RAB36, RAMP1, RARRES1, RARRES2, RASGRP3, RASL11A, RASSF4, RBPMS2, RELN, RETREG1, RGS11, RGS5, RHOBTB3, RIMS3, RIPOR3, RNF144A, RNF144B, RNF208, RNF227, ROBO4, RSPO2, RTKN2, RTN1, RXFP1,
SACK1H, SALL2, SAMD14, SCG2, SELENBP1, SELENOP, SEMA3A, SEMA3B, SEMA3F, SEMA6D, SERPINF1, SERPING1, SESN3, SETBP1, SFRP1, SFRP2, SFRP4, SH3TC2, SHC3, SHF, SIM2, SIX1, SIX2, SLC12A7, SLC16A4,
SLC1A7, SLC22A3, SLC25A29, SLC2A12, SLC37A1, SLC44A3, SLC45A1, SLC4A7, SLC7A2, SORT1, SPATA13, SPIRE2, SPOCD1, SPRY1, SPTBN4, SPTLC3, ST6GAL1, STEAP1, STEAP1B, STK33, STON1, STON1-GTF2A1L, STON2, SULT1A1, SULT1A2,
SULT1A3, SULT1A4, SUSD2, SYNE2, SYNGR2, SYNM, SYT14, TDRP, TENT5B, TGM1, THSD4, TLCD4, TLL2, TLR1, TLR4, TMEM100, TMEM130, TMEM132B, TMEM150C, TMEM229B, TMEM26, TMEM86A, TMEM97, TMTC1, TNFRSF19,
TNFSF13B, TNNT2, TNS3, TOM1L1, TP53I11, TRABD2B, TRHDE, TRIM7, TRMT9B, TRPC6, TSPAN12, TSPAN18, TSPAN2, TTYH2, TXLNB, TXNIP, USP18, USP41P, VCAM1, VIT, VTN, VWA1, XKR6, YPEL1, ZDHHC15,
ZFHX2, ZFP14, ZNF423, ZNF853

Study: PMC7723972
